Organism: Xenopus tropicalis
Source: Gene Ontology annotations
Aspect: molecular function
Evidence codes: IBA biological aspect of ancestor; IEA electronic annotation

Genes annotated directly (4):
- amn (amnion associated transmembrane protein): enables, IBA
- dab2 (Dab, mitogen-responsive phosphoprotein, homolog 2): enables, IBA
- lyve1: enables, IEA
- stbd1 (starch binding domain 1): enables, IBA

Further genes annotated to more specific terms (29):
- ackr4
- cd36 (CD36 molecule (CD36 blood group))
- cd36l
- cxcl16 (C-X-C motif chemokine ligand 16)
- endou (endonuclease, poly(U) specific)
- enpp1 (ectonucleotide pyrophosphatase/phosphodiesterase 1)
- enpp2 (ectonucleotide pyrophosphatase/phosphodiesterase 2)
- folr1
- ldlr
- LOC100496982
- LOC100497305
- LOC101733498
- lrp1
- lrp10
- megf10 (multiple EGF like domains 10)
- megf11 (multiple EGF-like-domains 11)
- megf6 (multiple EGF-like-domains 6)
- msr1
- prg4 (proteoglycan 4)
- scara5
- scarb1
- scarb2
- scarf1
- scarf2
- ssc4d
- stab2 (stabilin 2)
- tex261 (testis expressed 261)
- tfrc
- vtn (vitronectin)

GO term: cargo receptor activity
Binding specifically to a substance (cargo) to deliver it to a transport vesicle. Cargo receptors span membranes (for instance the plasma membrane or the endoplasmic reticulum membrane), binding simultaneously to cargo molecules and coat adaptors, to efficiently recruit the cargo molecules to nascent vesicles.
Identifier: GO:0038024
Parent terms: is a molecular_function
Child terms with annotated genes: transferrin receptor activity (1); scavenger receptor activity (22); lipoprotein particle receptor activity (7); folic acid receptor activity (1); ferritin receptor activity (1); COPII receptor activity (1)
